# GO0045295 gamma catenin binding

Organism: Mus musculus
Source: miEAA, miRWalk GO mature

microRNAs (8):
- mmu-miR-124-3p
- mmu-miR-17-5p
- mmu-miR-210-3p
- mmu-miR-26a-5p
- mmu-miR-26b-5p
- mmu-miR-30e-5p
- mmu-miR-362-5p
- mmu-miR-425-5p
